Organism: Homo sapiens
Source: ChEA3 tissue library, ovary
Content: genes co-expressed with the factor in samples of this tissue

Co-expressed genes (300):
WDR18, MLST8, SPOUT1, ZNF408, SSNA1, ATAD3A, ZNF598, DOHH, NCLN, ADRM1, DDX54, MRPS2, H2AX, NELFB, RABL6, IFRD2, TSR3, SGTA, GRWD1, BRAT1, POLD1, SF3A2, HSPBP1, TMEM250, NOC4L,
MAP2K2, SRM, PUSL1, UBALD1, NRGN, GFER, ZNF787, ZNF205, FBXW5, ANTKMT, EXOSC4, SCAND1, ORAI1, RUVBL2, PKMYT1, CLPP, CCDC124, MCM5, DUS3L, SAC3D1, PGP, RNF126, TEDC2, YDJC, DNLZ,
BCKDK, TELO2, RECQL4, PAXX, MBD3, SLX9, RNF26, CSNK1G2, TRMT61A, RRS1, CDC42EP2, MZT2B, TMEM161A, TMEM115, TLCD3A, GPS1, PPAN, SIRT6, PITX1, TEDC1, HRAS, NOSIP, BAX, SHISA8, HNRNPM,
POLR2E, CAMK2N2, DNPH1, PDF, CHMP1A, TEAD4, RRP1, NICOL1, NPRL3, SNAPC2, DUS1L, DAPK3, GPSM1, RCC1L, TSSC4, IRF2BP1, THOP1, THAP4, ADISSP, SAPCD2, CTU1, MRPL4, LRFN4, STUB1, POLR3H,
GAS2L1, CEP131, RAB40C, AKT1S1, SURF6, CHLSN, ACOT7, C1orf159, METTL26, FAAP100, CDT1, CATSPERQ, NTSR1, SLC52A2, C19orf25, ZNHIT2, PHB1, CHTF18, CDCA4, NLE1, IMP4, PMPCA, AP2S1, SLC39A13, TSPAN4,
CCDC71, CD320, NAA80, FDXR, FBXL19, MRPL23, ESS2, DAZAP1, DYNC2I2, EGFL7, GIT1, PRMT1, GTF2F1, BOP1, ARHGEF18, CTB-50L17.10, NDOR1, TIMM13, CLMB, MRPS34, ABHD17A, OAF, UBTD1, TWIST2, SLC39A3,
NT5DC2, GMPPA, ZMYND19, INPP5E, CISD3, TRMT1, KATNB1, MBLAC1, AGPAT2, E4F1, IDH3G, TRAF2, ZNF282, POLD2, TMEM201, MAP1S, NFKBIL1, REXO1, RP11-274B21.3, ZNF358, PTBP1, TOMM40, TCF3, OXCT2, B4GALT2,
ENTR1, PHF19, DVL1, URM1, TMEM259, WDR5, GADD45GIP1, RBM14, ARHGDIA, ARMC5, TMUB1, GPR137, DGKZ, PTGES2, CENPO, TMEM109, ARFGAP1, MED22, RPL13, CLTB, MCM2, WRAP53, TTLL12, NT5C, DPP7,
G6PC3, ZNF414, TRIM28, RPS2, ZNF628, MLLT1, CTC-428G20.1, NPDC1, LMNB2, PAQR4, NUDC, ZNF768, TARBP2, OVCA2, IMPDH1, RP11-573D15.1, HGS, TRAP1, MEX3D, RNPS1, SPINDOC, VARS1, EIF3G, CDC37, NKX2-8,
PKN3, TP53I13, CAPN10, LSM7, PFN1, TIMM44, NAA60, FDX2, TBL3, CDK11B, DTYMK, HAUS7, DPM2, IMP3, AC009245.3, PRKAR1B, SIVA1, PERM1, CCDC137, HPCAL1, PEDS1-UBE2V1, SMPD2, MRPL12, HAGHL, TOR2A,
TRMT2A, SYDE1, MPG, RTN4R, ALYREF, PUS1, RPL7AP11, FUS, EIF5A, KEAP1, MED16, P3H3, RRP12, CIZ1, XPO6, XRCC3, MRPL38, MYPOP, KIAA2013, CDC34, SH3GL1, C11orf68, MTA1, PYY2, UBE2S,
AURKAIP1, BCAR1, MED24, PRR7, CCDC85B, RAC3, ECSIT, TMEM89, KCTD5, MPDU1, DDX49, ATP5F1D, CTB-60B18.10, CLUH, IKBKG, INTS1, RALY, EIF3B, SNRNP25, EMC8, MUS81, PDK2, ATG4B, PIGQ, GNB2

Transcription factor: ZNF668 (zinc finger protein 668)
